Organism: Homo sapiens
Source: Rat Genome Database disease ontology annotations
Evidence codes: EXP inferred from experiment; IAGP association of genotype and phenotype

Genes annotated directly (14):
- ABCC9 (ATP binding cassette subfamily C member 9): IAGP from ClinVar PMID:25741868
- FKTN (fukutin): IAGP PMID:17036286
- FLNC (filamin C): IAGP from ClinVar PMID:25741868
- LDB3 (LIM domain binding 3): IAGP from ClinVar PMID:20474083; IAGP from ClinVar PMID:24033266
- LMNA (lamin A/C): IAGP from ClinVar PMID:11897440; IAGP from ClinVar PMID:17377071
- MYH6 (myosin heavy chain 6): IAGP from ClinVar PMID:15998695
- MYH7 (myosin heavy chain 7): IAGP from ClinVar PMID:15769782; IAGP from ClinVar PMID:20573160
- MYPN (myopalladin): IAGP from ClinVar PMID:22286171
- RBM20 (RNA binding motif protein 20): IAGP from ClinVar PMID:19712804
- RYR2 (ryanodine receptor 2): IAGP from ClinVar PMID:25741868
- SCN5A (sodium voltage-gated channel alpha subunit 5): IAGP from ClinVar PMID:16712702; IAGP from ClinVar PMID:22675453
- TNNI3 (troponin I3, cardiac type): IAGP from ClinVar PMID:11735257
- TNNT2 (troponin T2, cardiac type): IAGP from ClinVar PMID:15542288
- TTN (titin): EXP from CTD PMID:11788824; IAGP from ClinVar PMID:23975875

Disease: dilated cardiomyopathy 1B
A dilated cardiomyopathy that has material basis in variation in the chromosome region 9q13.
Identifier: DOID:0110443
Synonyms: CMD1B; CMPD1; familial dilated cardiomyopathy 1; familial hypokinetic dilated cardiomyopathy; FDC1
Parent terms: is a autosomal dominant disease; is a dilated cardiomyopathy
